Disease: HMSN Type V
Species: Homo sapiens
Database: DisGeNET, curated associations
UMLS: C4721916
Class: Disease or Syndrome

Associated genes (5):
- MFN2 (mitofusin 2): score 0.31; ORPHANET; 0 papers
- CYP7B1 (cytochrome P450 family 7 subfamily B member 1): score 0.30; CTD; 1 papers
- TECPR2 (tectonin beta-propeller repeat containing 2): score 0.30; CTD; 1 papers
- PQBP1 (polyglutamine binding protein 1): score 0.30; CTD; 1 papers
- PNPLA6 (patatin like domain 6, lysophospholipase): score 0.30; CTD; 1 papers
